developmental process involved in reproduction
Macaca mulatta, Gene Ontology annotations

A developmental process in which a progressive change in the state of some part of an organism, germline or somatic, specifically contributes to its ability to form offspring.

Identifier: GO:0003006
Parent terms: is a reproductive process; is a developmental process
Child terms with annotated genes: antral ovarian follicle growth (4); cumulus cell differentiation (2); ovarian follicle atresia (1); oocyte growth (1); oocyte maturation (13); acrosome assembly (20); Mullerian duct regression (1); maternal placenta development (10); germ cell development (206); spermatogenesis (274); sperm axoneme assembly (26); sperm individualization (2); oocyte construction (5); oocyte axis specification (5); sex determination (9); sex differentiation (99); oocyte differentiation (23); Leydig cell differentiation (1); genitalia morphogenesis (5); oviduct epithelium development (1); development of animal secondary sexual characteristics (1); development of primary sexual characteristics (82); decidualization (8); sperm capacitation (23); spermatid differentiation (147); reproductive structure development (95); Sertoli cell differentiation (2); Sertoli cell fate commitment (1); prostate gland morphogenesis (3); cell differentiation involved in embryonic placenta development (5); prostate gland growth (2); prostate gland epithelium morphogenesis (2); prostate gland stromal morphogenesis (1); mammary gland branching involved in pregnancy (1); uterus morphogenesis (3); paramesonephric duct development (3); sperm flagellum assembly (40); spermatid cytoplasm removal during spermiation of flagellated sperm (1)
Aspect: biological process
Further genes annotated only to more specific terms: 423
Evidence codes: IEA electronic annotation

Genes annotated directly: involved in, IEA (6):
- BCL2L2 (BCL2 like 2)
- CSF1 (colony stimulating factor 1)
- DEDD (death effector domain containing)
- KITLG (KIT ligand)
- LOC713572
- NR0B1 (nuclear receptor subfamily 0 group B member 1)
